Set: PMC5364060-NIHMS808256-supplement-supp table1.xlsx-EG1 Pathways Down - Genes-Hypoxia
Species: Homo sapiens
Database: Enrichr library Rummagene signatures
Study: PMC5364060
Set type: gene sets mined from supplementary tables of open-access papers
Resource: https://rummagene.com/

Labelled down (39):
- ADORA2B (adenosine A2b receptor)
- AKAP12 (A-kinase anchoring protein 12)
- ATF3 (activating transcription factor 3)
- ATP7A (ATPase copper transporting alpha)
- BCAN (brevican)
- BCL2 (BCL2 apoptosis regulator)
- CASP6 (caspase 6)
- CCN2 (cellular communication network factor 2)
- CDKN1A (cyclin dependent kinase inhibitor 1A)
- CDKN1C (cyclin dependent kinase inhibitor 1C)
- CHST2 (carbohydrate sulfotransferase 2)
- CHST3 (carbohydrate sulfotransferase 3)
- DPYSL4 (dihydropyrimidinase like 4)
- EDN2 (endothelin 2)
- FBP1 (fructose-bisphosphatase 1)
- GALK1 (galactokinase 1)
- GBE1 (1,4-alpha-glucan branching enzyme 1)
- GPC1 (glypican 1)
- GYS1 (glycogen synthase 1)
- HMOX1 (heme oxygenase 1)
- HS3ST1 (heparan sulfate-glucosamine 3-sulfotransferase 1)
- IER3 (immediate early response 3)
- IGFBP1 (insulin like growth factor binding protein 1)
- IRS2 (insulin receptor substrate 2)
- KIF5A (kinesin family member 5A)
- LALBA (lactalbumin alpha)
- MT1X (metallothionein 1X)
- MT2A (metallothionein 2A)
- NDST2 (N-deacetylase and N-sulfotransferase 2)
- NR3C1 (nuclear receptor subfamily 3 group C member 1)
- PAM (peptidylglycine alpha-amidating monooxygenase)
- PPP1R3C (protein phosphatase 1 regulatory subunit 3C)
- SDC4 (syndecan 4)
- SLC2A1 (solute carrier family 2 member 1)
- SLC37A4 (solute carrier family 37 member 4)
- STC2 (stanniocalcin 2)
- TGFBI (transforming growth factor beta induced)
- TNFAIP3 (TNF alpha induced protein 3)
- TPBG (trophoblast glycoprotein)
